Organism: Homo sapiens
Source: Enrichr library Elsevier Pathway Collection
Set type: genes taking part in a curated pathway
Resource: http://www.transgene.ru/disease-pathways/

Genes (41):
- ACACA (acetyl-CoA carboxylase alpha)
- ACACB (acetyl-CoA carboxylase beta)
- ATG13 (autophagy related 13)
- CAB39 (calcium binding protein 39)
- CAMKK2 (calcium/calmodulin dependent protein kinase kinase 2)
- CPT1B (carnitine palmitoyltransferase 1B)
- CREB1 (cAMP responsive element binding protein 1)
- CRTC2 (CREB regulated transcription coactivator 2)
- CRY1 (cryptochrome circadian regulator 1)
- FBXL3 (F-box and leucine rich repeat protein 3)
- FOXO1 (forkhead box O1)
- G6PC1 (glucose-6-phosphatase catalytic subunit 1)
- HDAC5 (histone deacetylase 5)
- HMGCR (3-hydroxy-3-methylglutaryl-CoA reductase)
- LIPE (lipase E, hormone sensitive type)
- LONP1 (lon peptidase 1, mitochondrial)
- MAP2K1 (mitogen-activated protein kinase kinase 1)
- MAP2K2 (mitogen-activated protein kinase kinase 2)
- MAPK1 (mitogen-activated protein kinase 1)
- MLST8 (MTOR associated protein MLST8)
- MLXIPL (MLX interacting protein like)
- MTOR (mechanistic target of rapamycin kinase)
- NOS3 (nitric oxide synthase 3)
- PNPLA2 (patatin like domain 2, triacylglycerol lipase)
- PPARGC1A (PPARG coactivator 1 alpha)
- PTGS2 (prostaglandin-endoperoxide synthase 2)
- RAF1 (Raf-1 proto-oncogene, serine/threonine kinase)
- RASGRF1 (Ras protein specific guanine nucleotide releasing factor 1)
- RASGRP1 (RAS guanyl releasing protein 1)
- RHEB (Ras homolog, mTORC1 binding)
- RPS6KA1 (ribosomal protein S6 kinase A1)
- RPTOR (regulatory associated protein of MTOR complex 1)
- SIRT1 (sirtuin 1)
- SLC2A4 (solute carrier family 2 member 4)
- SREBF1 (sterol regulatory element binding transcription factor 1)
- STK11 (serine/threonine kinase 11)
- STK11IP (serine/threonine kinase 11 interacting protein)
- STRADA (STE20 related adaptor alpha)
- TBC1D1 (TBC1 domain family member 1)
- TSC2 (TSC complex subunit 2)
- ULK1 (unc-51 like autophagy activating kinase 1)

Set: AMPK Signaling
